Organism: Homo sapiens
Source: Harmonizome dataset GeneSigDB Published Gene Signatures
Set type: PubMedID
Association: gene-PubMedID associations by PubMedID of publication reporting gene signature
Measurement: association by data aggregation

Genes (245):
ACACB ACSL3 ADAMTS6 ADGRG6 AHCYL2 AKR1C3 ALK ANGPTL4 ANK3 ANKRD11 ANKRD36B ANXA3 APOBEC3G ARF3 ARHGAP18 ARHGAP26 ARID2 ARIH1 ARMH4 ASNS ATF3 ATRX BAMBI BBX C2CD4A
C5 C5orf15 CADPS2 CALB1 CAT CCDC141 CCDC150 CCNG2 CCNI CCSER2 CDA CDC50B CDH11 CDH12 CEMIP CEP295 CERT1 CFAP96 CHCHD3 CLCN4 CLIP1 CNTNAP3B COL1A1 CPLX1 CREB3L1
CSGALNACT1 CXCL16 CXCR4 CYP2U1 DENND1B DEPP1 DHRS2 DHRS3 DNAH5 DPYD ENDOD1 ENO2 EPHB3 EVA1A EXOC6 FAM131B FGF5 FHL1 FLNC FMNL2 FN1 FNBP4 FOXP1 FUBP1 FUT8
GALNT7 GLIPR1 GPD2 GPR160 GPR87 GXYLT2 HPGD ID2 ID3 IGFBP5 IL15 IL17D IL31RA IL32 IL6ST IL7R INPP4B IREB2 ISOC2 ITGB8 ITPR1 ITSN1 JAG1 JCAD KAT6B
KCTD15 KDR KLHDC10 KLHL29 KRTAP2-3 LAMB3 LHX6 LINC00472 LPXN LRP8 LRRFIP2 LRWD1 LURAP1L LY6E MAD1L1 MAGEA3 MAP3K14 MBNL1 MBTD1 MCAM MCOLN3 MCTP2 MED13L MEST METTL21A
MGAT5 MLLT3 MMP1 MMP10 MMP13 MRPS25 MSANTD2 MYO6 NAA25 NAPEPLD NDRG1 NEBL NECTIN3 NEXN NFATC2 NFKBIZ NLN NNMT NOG OBSL1 OGFRL1 PAK3 PAK6 PCGF5 PCSK1N
PDAP1 PDK1 PDLIM4 PEG10 PER1 PFKFB4 PGAP1 PHEX PHTF1 PI3 PIAS2 PLA2G7 PLEKHA5 PODXL PPFIA4 PPL PPP1R35 PPP1R3B PPP2R5E PRDM10 PRKRA PRR5 PTK2 PTPN12 RAP2A
RBMS1 RBP4 RBP7 RBPMS RCL1 RESF1 RFWD3 RGMB RIN2 RNASE4 RNF24 ROBO1 RPL10A RPS27 RUNX2 SERPINE1 SLC14A1 SLC22A23 SLC27A2 SLC35G1 SNAI2 SOS2 SOX30 SPARC SPRY4
SRGAP3 SRP54 STK17B STON1 STRIP2 SYT1 SYT17 TAF15 TBC1D8B TBL1X TCF7L2 TCN1 TENT5C TET1 TGFA TLCD4 TM4SF1 TMEM168 TMEM45A TMTC1 TNKS2 TNPO3 TP53INP1 TPM4 TRIB2
TRIP6 TSPAN31 TSPAN8 TTN UBR2 UGCG USP12 VIM VWA5A WASL WNK3 WSB1 ZBED8L ZBTB47 ZDHHC13 ZFP64 ZNF292 ZNF385D ZNF395 ZNF616

Gene list: 16474848-SuppTable1
Study: PMID:16474848
Link: http://genesigdb.org/genesigdb/signaturedetail.jsp?signatureId=16474848-SuppTable1
